Organism: Homo sapiens
Source: miEAA, NPInter mature

microRNAs (30):
hsa-miR-1277-3p hsa-miR-1301-3p hsa-miR-132-3p hsa-miR-144-3p hsa-miR-181a-3p hsa-miR-181b-5p hsa-miR-181c-3p hsa-miR-181d-5p hsa-miR-18a-3p hsa-miR-18b-3p hsa-miR-193a-3p hsa-miR-193b-3p hsa-miR-200b-3p hsa-miR-200c-3p hsa-miR-3074-3p hsa-miR-3116 hsa-miR-3187-3p hsa-miR-373-3p hsa-miR-424-3p hsa-miR-429 hsa-miR-448 hsa-miR-518c-3p hsa-miR-518f-3p hsa-miR-520g-3p hsa-miR-520h
hsa-miR-633 hsa-miR-670-5p hsa-miR-7-2-3p hsa-miR-708-3p hsa-miR-942-5p

microRNA set: COX11
